GO term: alpha-tubulin binding
Species: Caenorhabditis elegans
Database: Gene Ontology annotations
Description: Binding to the microtubule constituent protein alpha-tubulin.
Identifier: GO:0043014
Synonyms: alpha tubulin binding
Parent terms: is a tubulin binding
Aspect: molecular function
Evidence codes: IBA biological aspect of ancestor; IEA electronic annotation

Genes annotated directly (2):
- ddl-2 (WASH complex subunit homolog 1): enables, IEA
- tbcb-1 (Tubulin-specific chaperone B): enables, IEA

Genes annotated directly: enables, IBA (4):
coel-1, tbce-1, ccep-97, efhc-1
